GO term: glyceryl-ether monooxygenase activity
Species: Sus scrofa
Database: Gene Ontology annotations
Description: Catalysis of the reaction: 1-alkyl-sn-glycerol + O2 + (tetrahydrobiopterin/tetrahydropteridine) = 1-hydroxyalkyl-sn-glycerol + H2O + (dihydrobiopterin/dihydropteridine).
Identifier: GO:0050479
Parent terms: is a oxidoreductase activity, acting on paired donors, with incorporation or reduction of molecular oxygen, reduced pteridine as one donor, and incorporation of one atom of oxygen
Aspect: molecular function
Evidence codes: IBA biological aspect of ancestor; IEA electronic annotation

Genes annotated directly (1):
- AGMO (alkylglycerol monooxygenase): enables, IEA; IBA
